ZNF667 (zinc finger protein 667)
Homo sapiens, ChEA3 tissue library, other lower GI

Content: genes co-expressed with the factor in samples of this tissue

Co-expressed genes (300):
RUFY3, ZNF37BP, S100PBP, GPR137C, ASB4, ZFYVE16, SCAF11, RUFY2, ZNF93, KLF8, N4BP2L2, ZNF37A, KATNBL1, ANGEL2, ZNF493, ICE2, FZD3, HOOK3, TRIM33, GGNBP1, DELEC1, KLHL7, CEP85L, ZNF709, ALG10B,
REST, TEX35, ZNF85, ATRX, LECT2, EIF4E, HACE1, PAPOLG, CEP43, ATXN3, ZNF248, DHX36, ZPBP2, ZNF680, NSD3, ZNF736, CLHC1, TMC2, NKTR, PCNX4, KCNV1, TOGARAM1, ZNF84, USP37, UBN2,
SPATA6, ZNF480, FAM185BP, RSPRY1, DPY19L1P1, VNN3P, CDH12P2, AL596220.1, PTPN4, ZNF626, RP11-313J2.1, ZNF510, KRABD5, PCM1, OR11A1, MTAP, TECRL, DGKH, WFDC11, KCNG3, RP11-749H20.3, APPBP2, PHIP, LHFPL5, TPRXL,
DNTTIP2, ALG13, ZMYM2, SUV39H2, RP1-224A6.8, WDR35, ZNF107, DPY19L2P1, CEP83, HTRA4, NAA25, PUS7L, CLK4, FANCM, U2SURP, SOX5, EFCAB7, CEP95, CEP290, ZNF780A, BMPR1B, ZNF254, RP11-474D14.2, HERC4, ZBTB37,
XRCC2, CYP46A1, MRE11, PHC3, ZNF737, ZNF621, IFT80, ZNF780B, ZMYM1, CAPS2, PPIP5K2, GCSAML, NRG4, EFCAB13, AEBP2, ATR, SPDYA, PIAS2, NAPG, ZKSCAN1, KANSL1L, ACVR2B, UGGT2, ZNF638, WHAMMP2,
ZMYM6, ZBTB10, ZNF14, RFX3, SMC6, ZNF43, CCDC66, TRAPPC3L, ADAM22, CFAP69, AC007000.10, TRIM13, TAS2R20, ZNF292, SCAI, BRWD1, SPATA6L, STK3, VEZT, MTX3, GPR135, PDE6C, MAP4K5, ZNF253, RANBP2,
TAS2R14, PTBP2, TRPS1, AC000367.1, CHORDC1, DMTF1, ZNF624, AC073052.1, NAA35, ZNF546, SMC5, CCDC169, CTDSPL2, TAF1B, CEP68, AP000866.1, GPR180, PABPC4L, GEN1, PCDHB12, THOC1, TASOR, PGBD2, ZNF470, ABI2,
KRR1, GCFC2, SPATA31G1, MICU3, RFTN2, ZDHHC15, SLF2, PIK3C3, OXR1, ODF2L, MDM4, TIA1, TAFA2, ZNF420, MTBP, TRNT1, ZNF441, ZNF559, MON2, MYLK3, FNTA, BCLAF1, RP11-437B10.1, SFPQ, DNM1L,
DHX40, AACSP1, KTN1, AC026348.1, SPRY3, BNIP3P26, NPAP1, HECTD2, CEP44, ZNF782, PLEKHA5, MRPL42, RP1-290F12.3, RP3-415N12.1, ZNF660, SLC39A10, TLCD5, E2F5, ZNF117, DZIP3, ZNF257, ZNF639, ZNF141, ZNF197, BNIP3P40,
RBM39, ZFP28, CHML, ZNF354C, KIF2A, CTD-2554C21.2, TMEM106B, CPLANE1, NUDT13, TAS2R64P, G2E3, SMARCAD1, PRDM5, SHPRH, GPLD1, TRA2B, ZNF471, CEP70, RC3H1, PRKAA2, KATNAL1, RDX, CLOCK, RP11-274B21.1, CBR4,
SREK1, TAS2R19, ZNF708, TAF2, ZNF280D, IQCF3, ZNF260, SEC22A, PTAR1, APLF, MAP4K3, CARF, INSL4, KRR1P1, ZNF429, NPHP3, CCNT2, CCNT1, MATR3, MTCYBP14, ZNF207, ZNF100, IPO11, ERGIC2, SENP6,
POLI, ATXN1, TPH2, EFCAB6, UBE2W, CRYZP1, RPS4XP5, IFNW1, MIB1, PARPBP, ZNF678, NR2C1, BDP1, CPN2, GTPBP10, ZNF568, MTMR7, SEPTIN14, RBM41, WDR41, NAALAD2, JMY, AP002962.1, THOC2, CH17-64J14.4
